Set: Craniofacial Hyperostosis
Species: Homo sapiens
Database: Harmonizome dataset DisGeNET Gene-Phenotype Associations
Description: Excessive growth of the craniofacial bones. (Human Phenotype Ontology, HP_0004493)
Link: https://www.disgenet.org/browser/0/1/0/C1868085
Set type: phenotype
Association: gene-phenotype associations curated from genetic association studies
Measurement: genetic association by data aggregation from genome-wide association and other genetic association studies

Genes (25):
ABCC9 ANKH DDB2 ERCC2 ERCC3 ERCC4 ERCC5 FGFR1 FLNA GJA1 GJB6 GNAS KRAS LRP4 LRP5 MAP3K7 NOTCH3 RPS6KA3 SLC29A3 SMAD4 SOST TBXAS1 TONSL XPA XPC
